regulation of protein modification process (GO:0031399)
Drosophila melanogaster, FlyEnrichr library GO Biological Process 2018

Set type: genes annotated to a Gene Ontology biological process

Genes (12):
- atms (antimeros)
- Bdbt (Bride of doubletime)
- CG12674 (uncharacterized protein)
- CG17124 (uncharacterized protein)
- CycE (Cyclin E)
- Fdh (Formaldehyde dehydrogenase)
- par-1 (par-1)
- Parg (Poly(ADP-ribose) glycohydrolase)
- per (period)
- Rok (Rho kinase)
- Sin1 (SAPK-interacting protein 1)
- Tollo (tollo)
